# NEPHROLITHIASIS, CALCIUM OXALATE

Organism: Homo sapiens
Source: Enrichr library DisGeNET
Set type: genes associated with a disease
Resource: https://www.disgenet.org

Genes (15):
SLC36A2, CD44, SLC26A6, GRHPR, ADCY10, SLC26A1, AGXT, HAO1, SLC6A20, F2, AHSG, SLC6A19, OPLAH, HOGA1, IDUA
